# Golgi-associated vesicle membrane

Organism: Homo sapiens
Source: Gene Ontology annotations
Aspect: cellular component
Evidence codes: IBA biological aspect of ancestor; IDA direct assay; IEA electronic annotation; ISS sequence or structural similarity; TAS traceable author statement

The lipid bilayer surrounding a vesicle associated with the Golgi apparatus.

Genes annotated directly (10):
- CSPG5 (chondroitin sulfate proteoglycan 5): located in, IDA PMID:12885772
- GPHRA (golgi pH regulator A): located in, IDA PMID:18794847
- ITM2B (integral membrane protein 2B): located in, IDA PMID:17965014
- PI4KA (phosphatidylinositol 4-kinase alpha): located in, ISS
- SPPL2A (signal peptide peptidase like 2A): is active in, IBA | located in, IDA PMID:17965014
- SPPL2B (signal peptide peptidase like 2B): is active in, IBA | located in, IDA PMID:17965014
- SPPL2C (signal peptide peptidase like 2C): is active in, IBA
- SPPL3 (signal peptide peptidase like 3): is active in, IBA | located in, IDA PMID:16829952
- ZDHHC13 (zDHHC palmitoyltransferase 13): located in, ISS; IEA
- ZDHHC17 (zDHHC palmitoyltransferase 17): located in, IDA PMID:18794299

Genes annotated directly: located in, TAS (9):
PKD1, GJA1, CFTR, CNGB1, CNGA4, RHO, RHOQ, CNGA2, GOPC

Further genes annotated to more specific terms (40):
AFTPH AP1B1 AP1G1 AP1G2 AP1M1 AP1M2 AP1S1 AP1S2 AP1S3 AP2A1 AP2B1 AP4B1 ARCN1 CLBA1 CLTA CLTB CLTC CLTCL1 COPA COPB1 COPB2 COPE COPG1 COPG2 COPZ1
COPZ2 DIPK2A KDELR1 KDELR2 KDELR3 NCALD NRGN RASSF9 SCYL1 SLC18A3 SYNRG TMED2 TMED3 TMED7 VMA12

Identifier: GO:0030660
Parent terms: is a cytoplasmic vesicle membrane; is a bounding membrane of organelle; part of Golgi-associated vesicle
Child terms with annotated genes: trans-Golgi network transport vesicle membrane (22); COPI-coated vesicle membrane (18)
